Organism: Homo sapiens
Source: Harmonizome
curated annotations of genes with molecular functions

PPAT (amidophosphoribosyltransferase activity; Catalysis of the reaction: 5-phospho-beta-D-ribosylamine + L-glutamate + diphosphate = 5-phospho-alpha-D-ribose 1-diphosphate + L-glutamine + H(2)O. (Gene Ontology, GO_0004044))
APEX1, APEX2, EXO1, FEN1, TREX1 (double-stranded DNA exodeoxyribonuclease activity; Catalysis of the sequential cleavage of mononucleotides from a free 5' or 3' terminus of a double-stranded DNA molecule. (Gene Ontology, GO_0008309))
DICER1, DROSHA, MRPL44 (ribonuclease III activity; Catalysis of the endonucleolytic cleavage of RNA with 5'-phosphomonoesters and 3'-OH termini; makes two staggered cuts in both strands of dsRNA, leaving a 3' overhang of 2 nt. (Gene Ontology, GO_0004525))
GALE (UDP-glucose 4-epimerase activity; Catalysis of the reaction: UDP-glucose = UDP-galactose. (Gene Ontology, GO_0003978))
ALPL, PDXP (pyridoxal phosphatase activity; Catalysis of the reaction: pyridoxal 5'-phosphate + H2O = pyridoxal + phosphate. (Gene Ontology, GO_0033883))
AQP6 (nitrate transmembrane transporter activity; Catalysis of the transfer of nitrate ions (NO3-) from one side of a membrane to the other. (Gene Ontology, GO_0015112))
LDHD (D-lactate dehydrogenase activity)
AKR1B10 (indanol dehydrogenase activity; Catalysis of the reaction: indan-1-ol + NAD(P)+ = indanone + NAD(P)H + H+. (Gene Ontology, GO_0047718))
NOCT (NADPH phosphatase activity)
CDK5, LY6G6E, SLURP1 (acetylcholine receptor activator activity; Interacting (directly or indirectly) with acetylcholine receptors such that the proportion of receptors in the active form is increased. (Gene Ontology, GO_0030549))
ACAA1, NMT1, NMT2, SCP2 (myristoyltransferase activity; Catalysis of the transfer of a myristoyl (CH3-[CH2]12-CO-) group to an acceptor molecule. (Gene Ontology, GO_0019107))
HIBADH (3-hydroxyisobutyrate dehydrogenase activity; Catalysis of the reaction: 3-hydroxy-2-methylpropanoate + NAD+ = 2-methyl-3-oxopropanoate + NADH + H+. (Gene Ontology, GO_0008442))
ALPL, PHOSPHO1 (phosphoethanolamine phosphatase activity; Catalysis of the reaction: O-phosphoethanolamine + H2O = ethanolamine + phosphate. (Gene Ontology, GO_0052732))
CYP4F2 (tocotrienol omega-hydroxylase activity; Catalysis of the reaction: tocotrienol + O2 + NADPH + H+ = 13'-hydroxy-tocotrienol + NADP+ + H2O . (Gene Ontology, GO_0052872))
SLC43A2 (methionine transmembrane transporter activity; Catalysis of the transfer of methionine from one side of a membrane to the other. (Gene Ontology, GO_0043865))
NECAB2 (A2A adenosine receptor binding; Interacting selectively and non-covalently with an A2A adenosine receptor. (Gene Ontology, GO_0031687))
SNU13 (box C/D RNA binding; Interacting selectively and non-covalently with box C/D small nucleolar RNA. (Gene Ontology, GO_0034512))
ATM, ATP23, PRKDC (DNA-dependent protein kinase activity; Catalysis of the reaction: ATP + a protein = ADP + a phosphoprotein. This reaction requires the presence of DNA. (Gene Ontology, GO_0004677))
REV1 (deoxycytidyl transferase activity; Catalysis of the insertion of a dCMP residue opposite a template abasic site in DNA. (Gene Ontology, GO_0017125))
ADRB1 (beta1-adrenergic receptor activity; Combining with epinephrine or norepinephrine to initiate a change in cell activity via activation of a G protein, with pharmacological characteristics of beta1-adrenergic receptors. (Gene Ontology, GO_0004940))
ACADSB (2-methylacyl-CoA dehydrogenase activity)
PARK7 (L-dopa decarboxylase activator activity; Interacts with and increases L-dopa decarboxylase activity. (Gene Ontology, GO_0036478))
FDPS (geranyltranstransferase activity; Catalysis of the reaction: geranyl diphosphate + isopentenyl diphosphate = 2-trans,6-trans-farnesyl diphosphate + diphosphate. (Gene Ontology, GO_0004337))
BDH1, BDH2 (3-hydroxybutyrate dehydrogenase activity; Catalysis of the reaction: (R)-3-hydroxybutanoate + NAD(+) = acetoacetate + H(+) + NADH. (Gene Ontology, GO_0003858))
SLC25A10, SLC25A11 (thiosulfate transmembrane transporter activity)
PGD (phosphogluconate dehydrogenase (decarboxylating) activity; Catalysis of the reaction: 6-phospho-D-gluconate + NADP+ = D-ribulose 5-phosphate + CO2 + NADPH + H+. (Gene Ontology, GO_0004616))
ACER1, ACER2, ACER3 (dihydroceramidase activity; Catalysis of the reaction: a dihydroceramide + H2O = a fatty acid + dihydrosphingosine. (Gene Ontology, GO_0071633))
CENPB, MBD2, MBD4, MLH3 (satellite DNA binding; Interacting selectively and non-covalently with satellite DNA, the many tandem repeats (identical or related) of a short basic repeating unit; many have a base composition or other property different from the genome average that allows them to be separated from the bulk (main band) genomic DNA. (Gene Ontology, GO_0003696))
HINT1, SENP1, SENP3, SENP5, SUMO1, USPL1 (deSUMOylase activity; Catalysis of the hydrolysis of SUMO, a small ubiquitin-related modifier, from previously sumoylated substrates. (Gene Ontology, GO_0016929))
ACAD11, ACAD9, ACADM (medium-chain-acyl-CoA dehydrogenase activity; Catalysis of the reaction: acyl-CoA + acceptor = 2,3-dehydroacyl-CoA + reduced acceptor, where the acyl group is a medium-chain fatty acid residue. A medium chain fatty acid is any fatty acid with a chain length of between C6 and C12. (Gene Ontology, GO_0070991))

Collection: GO Molecular Function Annotations 2023
